# Abnormal cerebral morphology

Organism: Homo sapiens
Source: Human Phenotype Ontology gene annotations
Further genes annotated only to more specific terms: 2192

Any structural abnormality of the telencephalon, which is also known as the cerebrum.

Genes with this phenotype in their diseases (5):
- ALG3 (ALG3 alpha-1,3- mannosyltransferase): ALG3-CDG (ORPHA:79321, very frequent)
- JPH3 (junctophilin 3): Huntington disease-like 2 (ORPHA:98934, occasional)
- LRPPRC (leucine rich pentatricopeptide repeat containing): Congenital lactic acidosis, Saguenay-Lac-Saint-Jean type (ORPHA:70472, occasional)
- TOE1 (target of EGR1, exonuclease): Pontocerebellar hypoplasia type 7 (ORPHA:284339, frequent)
- ZNF335 (zinc finger protein 335): Microcephalic primordial dwarfism due to ZNF335 deficiency (ORPHA:329228, very frequent)

Identifier: HP:0002060
Synonyms: Abnormality of the cerebrum; Abnormality of the telencephalon; Cerebral lesion
Parent terms: is a Abnormal forebrain morphology
Child terms with annotated genes: Megalencephaly (46); Porencephalic cyst (32); Cerebral edema (32); Leukoencephalopathy (256); Cerebral calcification (158); Granulovacuolar degeneration (1); Abnormal cerebral cortex morphology (737); Diffuse cerebral sclerosis (1); Aplasia/Hypoplasia of the cerebrum (1697); Atrophy/Degeneration affecting the cerebrum (736); Abnormal septum pellucidum morphology (120); Schizencephaly (12); Abnormal cerebral subcortex morphology (1289); Cerebral infarct (46); Abnormal diffusion weighted cerebral MRI morphology (5); Encephalomalacia (16); Cerebral inclusion bodies (51)
